Organism: Caenorhabditis elegans
Source: WormEnrichr library Pfam Domains 2019
Set type: genes whose proteins contain a domain or belong to a family

Genes (37):
ssp-34, msp-33, msp-59, msp-45, msp-3, msp-49, ssp-16, ssp-10, ssp-31, ssp-9, ssp-19, msp-57, msp-63, msp-56, msp-77, msp-53, msp-79, msp-65, msp-113, msp-64, msp-32, msp-40, msp-10, msp-31, msp-152,
msp-36, msp-142, ssp-32, msp-55, msp-19, ssp-11, msp-81, msp-78, msp-51, msp-50, msp-38, msp-76

Gene list: Motile Sperm
